Organism: Homo sapiens
Source: miEAA, MNDR precursor

microRNAs (544):
hsa-mir-378i hsa-mir-489 hsa-mir-545 hsa-mir-873 hsa-mir-98 hsa-mir-885 hsa-mir-134 hsa-mir-24-1 hsa-let-7d hsa-mir-451a hsa-mir-329-1 hsa-let-7i hsa-mir-19b-2 hsa-mir-629 hsa-mir-99b hsa-mir-550a-2 hsa-mir-149 hsa-mir-527 hsa-mir-214 hsa-mir-106a hsa-mir-154 hsa-mir-212 hsa-mir-512-1 hsa-mir-592 hsa-mir-1297
hsa-mir-320b-2 hsa-mir-550a-3 hsa-mir-183 hsa-mir-379 hsa-mir-520g hsa-mir-449b hsa-mir-648 hsa-mir-96 hsa-mir-1323 hsa-mir-503 hsa-mir-329-2 hsa-mir-505 hsa-mir-362 hsa-mir-361 hsa-mir-378a hsa-mir-608 hsa-mir-449a hsa-mir-204 hsa-mir-567 hsa-mir-518e hsa-mir-150 hsa-mir-1271 hsa-mir-223 hsa-mir-320a hsa-mir-320d-2
hsa-mir-146b hsa-mir-1909 hsa-mir-584 hsa-mir-523 hsa-mir-519e hsa-mir-519a-1 hsa-mir-147a hsa-mir-27b hsa-mir-200b hsa-mir-18a hsa-mir-517a hsa-mir-1183 hsa-mir-494 hsa-mir-572 hsa-mir-106b hsa-mir-155 hsa-mir-148a hsa-let-7e hsa-mir-18b hsa-mir-218-2 hsa-mir-518a-1 hsa-let-7a-3 hsa-mir-130a hsa-mir-376c hsa-mir-195
hsa-mir-33b hsa-mir-550a-1 hsa-mir-217 hsa-mir-520b hsa-mir-514a-1 hsa-mir-548a-2 hsa-mir-450a-2 hsa-mir-548c hsa-mir-29c hsa-mir-3179-3 hsa-mir-367 hsa-mir-320d-1 hsa-mir-323b hsa-mir-3130-1 hsa-mir-603 hsa-mir-298 hsa-mir-922 hsa-mir-654 hsa-mir-26a-2 hsa-mir-20a hsa-mir-539 hsa-mir-142 hsa-mir-542 hsa-mir-22 hsa-mir-7-3
hsa-mir-302a hsa-mir-423 hsa-mir-182 hsa-mir-95 hsa-mir-624 hsa-mir-544a hsa-mir-187 hsa-mir-365b hsa-mir-147b hsa-mir-493 hsa-mir-301a hsa-mir-1915 hsa-mir-525 hsa-mir-944 hsa-mir-411 hsa-mir-628 hsa-mir-544b hsa-mir-1293 hsa-mir-194-2 hsa-mir-659 hsa-mir-1303 hsa-mir-1229 hsa-mir-378h hsa-mir-92b hsa-mir-211
hsa-mir-340 hsa-mir-378e hsa-mir-491 hsa-mir-191 hsa-mir-519a-2 hsa-mir-675 hsa-mir-718 hsa-mir-570 hsa-mir-516b-1 hsa-mir-1302-2 hsa-mir-663b hsa-mir-4306 hsa-mir-181d hsa-mir-376a-1 hsa-mir-135b hsa-mir-328 hsa-mir-658 hsa-mir-638 hsa-mir-1228 hsa-mir-1224 hsa-mir-190b hsa-mir-941-1 hsa-mir-103b-2 hsa-mir-374a hsa-mir-433
hsa-mir-129-2 hsa-mir-124-1 hsa-mir-600 hsa-mir-141 hsa-mir-378d-1 hsa-mir-520d hsa-mir-135a-1 hsa-mir-515-1 hsa-mir-661 hsa-mir-24-2 hsa-mir-593 hsa-mir-20b hsa-mir-1296 hsa-mir-550b-1 hsa-mir-224 hsa-mir-330 hsa-mir-346 hsa-mir-499b hsa-mir-1207 hsa-mir-221 hsa-mir-17 hsa-mir-520c hsa-mir-302e hsa-mir-135a-2 hsa-mir-519c
hsa-mir-711 hsa-mir-34c hsa-mir-521-2 hsa-mir-431 hsa-mir-509-3 hsa-mir-103a-1 hsa-mir-30d hsa-mir-320c-1 hsa-mir-1302-5 hsa-mir-1245a hsa-mir-766 hsa-mir-619 hsa-let-7a-2 hsa-mir-497 hsa-mir-640 hsa-mir-1233-1 hsa-mir-200a hsa-mir-382 hsa-mir-520f hsa-mir-337 hsa-mir-452 hsa-mir-517c hsa-mir-454 hsa-mir-205 hsa-mir-125b-1
hsa-mir-197 hsa-mir-642a hsa-mir-132 hsa-mir-1286 hsa-mir-1202 hsa-mir-508 hsa-mir-16-2 hsa-mir-652 hsa-mir-377 hsa-mir-1-1 hsa-mir-1233-2 hsa-mir-145 hsa-mir-526b hsa-mir-615 hsa-mir-101-1 hsa-mir-384 hsa-mir-374b hsa-mir-10a hsa-mir-646 hsa-mir-941-4 hsa-mir-663a hsa-mir-769 hsa-mir-1827 hsa-mir-325 hsa-mir-378f
hsa-mir-422a hsa-mir-518b hsa-mir-1287 hsa-mir-1471 hsa-mir-29a hsa-mir-153-2 hsa-mir-625 hsa-mir-3186 hsa-mir-153-1 hsa-mir-657 hsa-mir-551a hsa-mir-29b-1 hsa-mir-100 hsa-mir-199a-2 hsa-mir-1-2 hsa-mir-30b hsa-mir-107 hsa-mir-488 hsa-mir-23a hsa-mir-583 hsa-mir-378d-2 hsa-mir-202 hsa-mir-662 hsa-mir-942 hsa-mir-548a-3
hsa-mir-1245b hsa-mir-616 hsa-mir-647 hsa-mir-185 hsa-mir-144 hsa-mir-602 hsa-mir-1285-2 hsa-mir-410 hsa-mir-650 hsa-mir-331 hsa-mir-129-1 hsa-mir-127 hsa-mir-1236 hsa-mir-660 hsa-mir-487b hsa-mir-596 hsa-mir-515-2 hsa-mir-198 hsa-mir-19b-1 hsa-mir-2861 hsa-mir-550b-2 hsa-mir-1302-8 hsa-mir-302d hsa-mir-19a hsa-mir-552
hsa-mir-516a-2 hsa-mir-16-1 hsa-mir-181b-1 hsa-mir-933 hsa-mir-371a hsa-mir-320e hsa-mir-512-2 hsa-mir-2355 hsa-mir-3940 hsa-mir-335 hsa-mir-1256 hsa-mir-513a-1 hsa-mir-3163 hsa-mir-30c-2 hsa-mir-383 hsa-mir-524 hsa-mir-31 hsa-mir-520e hsa-mir-1290 hsa-mir-15a hsa-mir-3148 hsa-mir-641 hsa-mir-591 hsa-mir-181a-2 hsa-mir-612
hsa-mir-1273c hsa-mir-636 hsa-mir-548d-2 hsa-mir-92a-1 hsa-mir-101-2 hsa-mir-4257 hsa-mir-484 hsa-mir-425 hsa-mir-610 hsa-mir-324 hsa-mir-575 hsa-mir-614 hsa-mir-365a hsa-mir-671 hsa-mir-138-1 hsa-mir-186 hsa-mir-1266 hsa-mir-506 hsa-mir-548a-1 hsa-mir-26b hsa-mir-1299 hsa-mir-495 hsa-mir-1247 hsa-mir-522 hsa-mir-409
hsa-mir-504 hsa-mir-188 hsa-mir-507 hsa-mir-99a hsa-mir-140 hsa-mir-938 hsa-mir-521-1 hsa-mir-708 hsa-mir-760 hsa-mir-520h hsa-mir-758 hsa-mir-655 hsa-mir-302b hsa-mir-208b hsa-mir-520a hsa-mir-2110 hsa-mir-598 hsa-mir-483 hsa-mir-199a-1 hsa-let-7b hsa-mir-29b-2 hsa-mir-450b hsa-mir-125b-2 hsa-mir-339 hsa-mir-617
hsa-mir-571 hsa-mir-429 hsa-mir-124-3 hsa-mir-152 hsa-mir-33a hsa-mir-105-2 hsa-mir-378g hsa-mir-200c hsa-mir-941-3 hsa-mir-181c hsa-mir-1302-3 hsa-mir-511 hsa-mir-196a-2 hsa-mir-369 hsa-mir-3130-2 hsa-mir-1469 hsa-mir-326 hsa-mir-1246 hsa-mir-181a-1 hsa-mir-519d hsa-mir-301b hsa-mir-595 hsa-mir-122 hsa-mir-372 hsa-mir-500b
hsa-mir-34a hsa-mir-635 hsa-mir-296 hsa-mir-501 hsa-mir-611 hsa-mir-208a hsa-mir-510 hsa-mir-1181 hsa-mir-1260a hsa-mir-222 hsa-mir-376b hsa-mir-148b hsa-mir-302f hsa-mir-124-2 hsa-mir-668 hsa-mir-450a-1 hsa-mir-196a-1 hsa-mir-133a-2 hsa-mir-103b-1 hsa-mir-300 hsa-mir-1285-1 hsa-mir-455 hsa-mir-514a-2 hsa-mir-589 hsa-mir-299
hsa-mir-323a hsa-let-7a-1 hsa-mir-1302-1 hsa-let-7c hsa-mir-7-2 hsa-mir-133a-1 hsa-mir-320b-1 hsa-mir-378c hsa-mir-1179 hsa-mir-532 hsa-mir-3196 hsa-mir-564 hsa-mir-516b-2 hsa-mir-210 hsa-mir-128-1 hsa-mir-432 hsa-mir-874 hsa-mir-590 hsa-let-7f-1 hsa-mir-370 hsa-mir-1302-7 hsa-mir-32 hsa-mir-424 hsa-mir-26a-1 hsa-mir-9-2
hsa-mir-3179-1 hsa-mir-9-1 hsa-mir-514a-3 hsa-mir-518c hsa-mir-375 hsa-mir-3179-2 hsa-mir-1249 hsa-mir-7-1 hsa-mir-451b hsa-mir-130b hsa-mir-627 hsa-mir-1231 hsa-mir-502 hsa-mir-194-1 hsa-mir-630 hsa-mir-143 hsa-mir-342 hsa-mir-199b hsa-mir-216a hsa-mir-519b hsa-mir-526a-2 hsa-mir-34b hsa-mir-28 hsa-mir-1322 hsa-mir-151a
hsa-mir-193b hsa-mir-139 hsa-mir-765 hsa-mir-338 hsa-mir-513b hsa-mir-498 hsa-mir-569 hsa-mir-345 hsa-mir-215 hsa-mir-23b hsa-mir-513c hsa-mir-105-1 hsa-mir-151b hsa-mir-1227 hsa-mir-1180 hsa-mir-196b hsa-mir-302c hsa-mir-30a hsa-mir-518a-2 hsa-mir-744 hsa-mir-518f hsa-mir-216b hsa-mir-363 hsa-mir-513a-2 hsa-mir-557
hsa-mir-516a-1 hsa-mir-1301 hsa-mir-935 hsa-mir-1302-6 hsa-mir-642b hsa-mir-320c-2 hsa-mir-449c hsa-mir-1302-4 hsa-mir-767 hsa-mir-492 hsa-mir-548d-1 hsa-mir-1234 hsa-mir-1275 hsa-mir-30c-1 hsa-mir-9-3 hsa-mir-3151 hsa-mir-509-2 hsa-mir-27a hsa-mir-30e hsa-mir-548b hsa-mir-448 hsa-mir-378b hsa-mir-93 hsa-mir-126 hsa-mir-599
hsa-mir-574 hsa-mir-526a-1 hsa-mir-499a hsa-mir-490 hsa-mir-485 hsa-mir-297 hsa-mir-500a hsa-mir-192 hsa-mir-92a-2 hsa-mir-218-1 hsa-mir-181b-2 hsa-mir-509-1 hsa-mir-1258 hsa-mir-146a hsa-mir-1305 hsa-let-7f-2 hsa-mir-622 hsa-let-7g hsa-mir-633 hsa-mir-637 hsa-mir-421 hsa-mir-128-2 hsa-mir-373 hsa-mir-103a-2 hsa-mir-621
hsa-mir-25 hsa-mir-487a hsa-mir-138-2 hsa-mir-632 hsa-mir-10b hsa-mir-376a-2 hsa-mir-601 hsa-mir-21 hsa-mir-582 hsa-mir-381 hsa-mir-561 hsa-mir-577 hsa-mir-125a hsa-mir-605 hsa-mir-136 hsa-mir-193a hsa-mir-133b hsa-mir-15b hsa-mir-190a

microRNA set: Lipid metabolism disorder
